# GO0007258 jun phosphorylation

Organism: Mus musculus
Source: miEAA, miRWalk GO mature

microRNAs (4):
- mmu-miR-136-5p
- mmu-miR-149-5p
- mmu-miR-223-3p
- mmu-miR-26a-5p
